regulation of somitogenesis (GO:0014807)
Rattus norvegicus, miEAA, GO Annotations indirect mature

microRNAs (4):
- rno-miR-1-3p
- rno-miR-206-3p
- rno-miR-34a-3p
- rno-miR-34a-5p
